Organism: Candida albicans SC5314
Source: Gene Ontology annotations
Aspect: biological process
Evidence codes: IBA biological aspect of ancestor

Genes annotated directly (3):
- DAO2 (Dao2p): involved in, IBA
- IFG3 (Ifg3p): involved in, IBA
- DAO1 (Dao1p): involved in, IBA

GO term: D-amino acid catabolic process
The chemical reactions and pathways resulting in the breakdown of D-amino acids, the D-enantiomers of amino acids.
Identifier: GO:0019478
Synonyms: D-amino acid breakdown; D-amino acid catabolism; D-amino acid degradation
Parent terms: is a amino acid catabolic process; is a non-proteinogenic amino acid catabolic process
